GO term: positive regulation of phagocytosis
Species: Mus musculus
Database: Gene Ontology annotations
Description: Any process that activates or increases the frequency, rate or extent of phagocytosis.
Identifier: GO:0050766
Synonyms: up regulation of phagocytosis; up-regulation of phagocytosis; upregulation of phagocytosis
Parent terms: is a positive regulation of endocytosis; is a regulation of phagocytosis
Regulates: positively regulates phagocytosis
Child terms with annotated genes: positive regulation of phagocytosis, engulfment (18); positive regulation of opsonization (10); positive regulation of Fc-gamma receptor signaling pathway involved in phagocytosis (1); positive regulation of apoptotic cell clearance (6)
Aspect: biological process
Evidence codes: IBA biological aspect of ancestor; IDA direct assay; IEA electronic annotation; IGI genetic interaction; IMP mutant phenotype; ISO sequence orthology; ISS sequence or structural similarity; NAS non-traceable author statement

Genes annotated directly (49):
- Abca7 (ATP-binding cassette, sub-family A member 7): involved in, IMP PMID:20495215; IMP PMID:27472885
- Abr (active BCR-related gene): acts upstream of or within, IGI with Bcr (positively regulates phagocytosis) PMID:17116687 | involved in, IEA
- Ahsg (alpha-2-HS-glycoprotein): involved in, ISS; ISO
- Arap1 (ArfGAP with RhoGAP domain, ankyrin repeat and PH domain 1): involved in, IMP PMID:35758026
- Bcr (BCR activator of RhoGEF and GTPase): acts upstream of or within, IGI with Abr (positively regulates phagocytosis) PMID:17116687 | involved in, IEA
- C3 (complement component 3): acts upstream of or within, IMP PMID:11901193
- Calr (calreticulin): involved in, IMP PMID:17187072
- Ccr7 (C-C motif chemokine receptor 7): involved in, NAS PMID:15965301
- Cd209b (CD209b antigen): acts upstream of or within, IDA PMID:14707091
- Cd47 (CD47 antigen (Rh-related antigen, integrin-associated signal transducer)): acts upstream of or within, IDA PMID:14634079 | involved in, IEA; IBA; ISO
- Clec7a (C-type lectin domain family 7, member a): acts upstream of or within, IDA PMID:14707091 | involved in, IEA; ISO
- Cyba (cytochrome b-245, alpha polypeptide): involved in, IEA; ISO
- Dock2 (dedicator of cyto-kinesis 2): involved in, IMP PMID:21892172
- Fcer1g (Fc receptor, IgE, high affinity I, gamma polypeptide): acts upstream of or within, IMP PMID:11237803; IMP PMID:11901193; IMP PMID:11911823
- Fcgr1 (Fc receptor, IgG, high affinity I): acts upstream of or within, IMP PMID:11911823; IMP PMID:11911824; IMP PMID:9551950 | involved in, IBA
- Fcgr2b (Fc receptor, IgG, low affinity IIb): acts upstream of or within, IDA PMID:8769481 | involved in, IBA
- Fcgr3 (Fc receptor, IgG, low affinity III): acts upstream of or within, IMP PMID:8769481; IMP PMID:9743367; IMP PMID:9834201 | involved in, IBA
- Gata2 (GATA binding protein 2): involved in, ISS; ISO; IEA
- Gnas (GNAS complex locus): acts upstream of or within, ISO
- Gpr18 (G protein-coupled receptor 18): acts upstream of or within, ISO
- Ifng (interferon gamma): involved in, IDA (occurs in cerebral cortex) PMID:20368278
- Ighg (Immunoglobulin heavy chain (gamma polypeptide)): involved in, IEA
- Ighg1 (immunoglobulin heavy constant gamma 1 (G1m marker)): acts upstream of or within, IDA PMID:11901193; IDA PMID:11911823; IDA PMID:11911824; IDA PMID:8769481; 3 more | involved in, IEA
- Ighg2a (immunoglobulin heavy constant gamma 2A): acts upstream of or within, IDA PMID:11901193; IDA PMID:11911823; IDA PMID:11911824; IDA PMID:8769481; 2 more | involved in, IEA
- Ighg2b (immunoglobulin heavy constant gamma 2B): acts upstream of or within, IDA PMID:11901193; IDA PMID:11911824; IDA PMID:8769481; IDA PMID:9743367 | involved in, IEA
- Ighg2c (immunoglobulin heavy constant gamma 2C): involved in, IEA
- Ighg3 (Immunoglobulin heavy constant gamma 3): acts upstream of or within, IDA PMID:11901193; IDA PMID:11911823; IDA PMID:9551950
- Lman2 (lectin, mannose-binding 2): involved in, IMP PMID:22016386; IEA; ISO
- Lyar (Ly1 antibody reactive clone): involved in, IDA PMID:25735755
- Mbl1 (mannose-binding lectin (protein A) 1): acts upstream of or within, IGI with Mbl2 PMID:15148336 | involved in, IBA
- Mbl2 (mannose-binding lectin (protein C) 2): acts upstream of or within, IGI with Mbl1 PMID:15148336 | involved in, IBA
- Mex3b (mex3 RNA binding family member B): acts upstream of or within, IMP (occurs in Sertoli cell; positively regulates phagocytosis) PMID:24803656; IMP (occurs in macrophage) PMID:24803656; IMP (positively regulates phagocytosis) PMID:24803656
- Mfge8 (milk fat globule EGF and factor V/VIII domain containing): acts upstream of or within, IDA PMID:12000961
- Nod2 (nucleotide-binding oligomerization domain containing 2): acts upstream of or within, IMP (positively regulates phagocytosis) PMID:19139201
- Pla2g5 (phospholipase A2, group V): involved in, IMP PMID:16407308
- Prkaca (protein kinase, cAMP dependent, catalytic, alpha): involved in, IEA; ISO
- Ptprc (protein tyrosine phosphatase receptor type C): involved in, IGI with Ptprj (occurs in bone marrow macrophage) PMID:18249142
- Ptprj (protein tyrosine phosphatase receptor type J): involved in, IGI with Ptprc (occurs in bone marrow macrophage) PMID:18249142
- Ptx3 (pentraxin related gene): acts upstream of or within, IMP PMID:14726497
- Pycard (PYD and CARD domain containing): involved in, IMP PMID:21892172
- Rab27a (RAB27A, member RAS oncogene family): involved in, IEA; ISO
- Rap1gap (Rap1 GTPase-activating protein): acts upstream of or within, IMP (occurs in Sertoli cell) PMID:24803656; IMP (positively regulates phagocytosis) PMID:24803656
- Sftpd (surfactant associated protein D): involved in, IBA; ISO
- Sirpa (signal-regulatory protein alpha): acts upstream of or within, IDA PMID:14634079 | involved in, IBA
- Sirpb1a (signal-regulatory protein beta 1A): acts upstream of or within, IDA (positively regulates phagocytosis) PMID:15123631
- Slc11a1 (solute carrier family 11 (proton-coupled divalent metal ion transporters), member 1): acts upstream of or within, IMP PMID:18456389; IMP PMID:18984740
- Sod1 (superoxide dismutase 1, soluble): involved in, IGI with RNAcentral:URS0000021B51_10090 (occurs in microglial cell) PMID:25381879
- Trem2 (triggering receptor expressed on myeloid cells 2): involved in, IMP (part of cellular response to lipopolysaccharide; occurs in microglial cell) PMID:29663649; IMP (occurs in astrocyte; occurs in midbrain; part of response to axon injury; happens during cellular response to virus) PMID:31370707; IMP (occurs in mature microglial cell; occurs in midbrain; part of response to axon injury; happens during cellular response to virus) PMID:31370707; IMP (part of response to axon injury; occurs in myelin) PMID:31902528; 2 more
- Tulp1 (TUB like protein 1): involved in, ISS; ISO

Genes annotated directly: involved in, ISS; IEA; ISO (9):
- Apoa1 (apolipoprotein A-I)
- Il15 (interleukin 15)
- Il2rb (interleukin 2 receptor, beta chain)
- Camk1d (calcium/calmodulin-dependent protein kinase ID)
- Il15ra (interleukin 15 receptor, alpha chain)
- Apoa2 (apolipoprotein A-II)
- Gas6 (growth arrest specific 6)
- Il2rg (interleukin 2 receptor, gamma chain)
- Tub (TUB bipartite transcription factor)

Genes annotated directly: involved in, ISO (11):
Dnm2 Sftpa1 Tlr2 Lrp1 Myh9 Ager Ptk2 Cd36 Pros1 Fpr2 Stat3

Genes annotated directly: involved in, ISO; IEA (5):
Btk, Hspa8, Mertk, Rap1a, Rapgef1

Complexes and other annotated entities (1):
- Complement C3b complex: involved in, NAS PMID:6225800

Further genes annotated to more specific terms (21):
- Plcg2 (phospholipase C, gamma 2)
- Fcnb (ficolin B)
- Pparg (peroxisome proliferator activated receptor gamma)
- Nckap1l (NCK associated protein 1 like)
- Colec10 (collectin sub-family member 10)
- F2rl1 (F2R like trypsin receptor 1)
- Cd5l (CD5 antigen-like)
- Appl2 (adaptor protein, phosphotyrosine interaction, PH domain and leucine zipper containing 2)
- C2 (complement C2)
- Itga2 (integrin alpha 2)
- Lbp (lipopolysaccharide binding protein)
- Masp1 (MBL associated serine protease 1)
- Colec11 (collectin sub-family member 11)
- Stap1 (signal transducing adaptor family member 1)
- Myo18a (myosin XVIIIA)
- Masp2 (MBL associated serine protease 2)
- Cfp (complement factor properdin)
- Cd300lf (CD300 molecule like family member F)
- Ccl2 (C-C motif chemokine ligand 2)
- Rab31 (RAB31, member RAS oncogene family)
- Ano6 (anoctamin 6)
